Set: aggressive periodontitis; alveolar bone loss; chronic periodontitis; periodontal attachment loss; periodontal pocket; periodontitis
Species: Homo sapiens
Database: Harmonizome dataset GAD Gene-Disease Associations
Description: disease cluster belonging to disease group immune (Genetic Association Database)
Set type: disease
Association: gene-disease associations curated from genetic association studies
Measurement: genetic association by data aggregation from genome-wide association and other genetic association studies

Genes (19):
- CD14 (CD14 molecule)
- FCAR (Fc alpha receptor)
- FCGR2A (Fc gamma receptor IIa)
- FCGR3A (Fc gamma receptor IIIa)
- FCGR3B (Fc gamma receptor IIIb)
- FGB (fibrinogen beta chain)
- FPR1 (formyl peptide receptor 1)
- IL10 (interleukin 10)
- IL1A (interleukin 1 alpha)
- IL1B (interleukin 1 beta)
- IL1RN (interleukin 1 receptor antagonist)
- IL2 (interleukin 2)
- IL4 (interleukin 4)
- IL6 (interleukin 6)
- MMP1 (matrix metallopeptidase 1)
- MMP3 (matrix metallopeptidase 3)
- TLR4 (toll like receptor 4)
- TNFRSF1A (TNF receptor superfamily member 1A)
- TNFRSF1B (TNF receptor superfamily member 1B)
